Organism: Homo sapiens
Source: LncTarD

Positively regulated targets (1):
- YAP1 (Yes1 associated transcriptional regulator): Skin squamous cell carcinoma, interact with protein, cell proliferation(+);apoptosis process(+);Hippo signaling pathway(-); PMID 30931936

Regulator (lncRNA or gene): LINC01048 (long independently transcribed non-coding RNA 1048)
